2-oxoglutarate-dependent tRNA 5-methylcytidine formyltransferase activity
Homo sapiens, Gene Ontology annotations

Catalysis of the reaction: 5-methylcytidine(34) in mitochondrial tRNA(Met) + 2 2-oxoglutarate + 2 O2 = 5-formylcytidine(34) in mitochondrial tRNA(Met) + 2 succinate + 2 CO2 + H2O.

Identifier: GO:0160290
Parent terms: is a 2-oxoglutarate-dependent dioxygenase activity; is a catalytic activity, acting on a tRNA
Aspect: molecular function
Evidence codes: IDA direct assay; IEA electronic annotation; IMP mutant phenotype

Genes annotated directly (1):
- ALKBH1 (alkB homolog 1, histone H2A dioxygenase): enables, IDA PMID:27497299; IMP PMID:28472312; IEA
